BLK (Homo sapiens): relations recorded in curated interaction databases

BLK interacts with A4GNT (BioGRID) [PMID 26186194, 33961781]; ABCA9 (BioGRID) [PMID 33961781]; AIP (IntAct/BioGRID) [PMID 32707033]; ANAPC1 (IntAct/BioGRID) [PMID 32707033]; ANAPC5 (IntAct/BioGRID) [PMID 32707033]; ANKRD54 (IntAct/BioGRID) [PMID 25852190, 32707033]; ANKRD9 (BioGRID) [PMID 33961781]; AP3S1 (BioGRID) [PMID 33961781]; APBB3 (IntAct/BioGRID) [PMID 28514442]; APOC3 (BioGRID) [PMID 33961781]; AR (IntAct/BioGRID) [PMID 24728074]; ARL5B (BioGRID) [PMID 33961781]; ATP5F1A (IntAct/BioGRID) [PMID 25852190]; ATP5F1B (IntAct/BioGRID) [PMID 25852190, 31980649]; ATP5F1C (IntAct/BioGRID) [PMID 25852190]; ATP5F1D (IntAct/BioGRID) [PMID 25852190]; ATP5F1E (IntAct/BioGRID) [PMID 25852190]; ATP5IF1 (IntAct/BioGRID) [PMID 25852190]; ATP5ME (IntAct/BioGRID) [PMID 25852190]; ATP5MF (IntAct/BioGRID) [PMID 25852190]; ATP5MG (IntAct/BioGRID) [PMID 25852190]; ATP5MK (IntAct/BioGRID) [PMID 25852190]; ATP5PB (IntAct/BioGRID) [PMID 25852190, 32707033]; ATP5PD (IntAct/BioGRID) [PMID 25852190]; ATP5PF (IntAct/BioGRID) [PMID 25852190].
BLK interacts with ATP5PO (IntAct/BioGRID) [PMID 25852190, 32707033]; ATP6V0D2 (BioGRID) [PMID 33961781]; AVPR2 (BioGRID) [PMID 33961781]; BANK1 (IntAct/BioGRID) [PMID 21978998, 26821283]; BBX (BioGRID) [PMID 33961781]; BCAS2 (HPRD) [PMID 12406557]; BCL2 (BioGRID/HPRD) [PMID 9525867]; BCL2L1 (BioGRID) [PMID 9525867]; BCR (HPRD) [PMID 8756631]; BIRC2 (IntAct/BioGRID) [PMID 32296183]; BTG3 (IntAct/BioGRID) [PMID 32707033]; C3orf62 (BioGRID) [PMID 33961781]; CAMK1 (BioGRID) [PMID 26186194, 33961781]; CBL (IntAct/BioGRID/HPRD) [PMID 8083187, 8621719]; CCDC33 (IntAct/BioGRID) [PMID 25416956, 31515488, 32296183]; CCL15 (BioGRID) [PMID 33961781]; CCT2 (IntAct/BioGRID) [PMID 32707033]; CCT3 (IntAct/BioGRID) [PMID 32707033]; CCT4 (IntAct/BioGRID) [PMID 32707033]; CCT5 (IntAct/BioGRID) [PMID 32707033]; CCT6A (IntAct/BioGRID) [PMID 32707033]; CCT7 (IntAct/BioGRID) [PMID 32707033]; CCT8 (IntAct/BioGRID) [PMID 32707033]; CD79A (BioGRID/HPRD) [PMID 1506682, 7592958]; CD79B (BioGRID/HPRD) [PMID 1506682, 7592958].
BLK interacts with CDC23 (IntAct/BioGRID) [PMID 32707033]; CDC37 (IntAct/BioGRID) [PMID 31980649, 32707033]; CDC45 (BioGRID) [PMID 33961781]; CDH16 (BioGRID) [PMID 33961781]; CDK1 (IntAct/BioGRID) [PMID 31980649]; CDKN2AIP (BioGRID) [PMID 33961781]; CDX1 (BioGRID) [PMID 33961781]; CFAP184 (BioGRID) [PMID 33961781]; CHIT1 (BioGRID) [PMID 33961781]; CINP (BioGRID) [PMID 33961781]; CNKSR3 (BioGRID) [PMID 33961781]; CNOT1 (IntAct/BioGRID) [PMID 32707033]; CNOT10 (IntAct/BioGRID) [PMID 32707033]; CNOT7 (IntAct/BioGRID) [PMID 32707033]; CRKL (IntAct/BioGRID) [PMID 32296183]; CSNK1A1 (BioGRID) [PMID 33961781]; CTAG1A (BioGRID) [PMID 33961781]; CTAG1B (BioGRID) [PMID 33961781]; CTNND1 (BioGRID) [PMID 33961781]; CTR9 (HPRD) [PMID 8636124]; CXCL16 (BioGRID) [PMID 33961781]; CXCR4 (BioGRID) [PMID 33961781]; CYTIP (BioGRID) [PMID 26186194, 33961781]; DNAJC10 (IntAct/BioGRID) [PMID 32707033]; DNAJC25 (BioGRID) [PMID 33961781].
BLK interacts with DSG1 (IntAct/BioGRID) [PMID 31980649]; EDEM2 (IntAct/BioGRID) [PMID 28514442]; EEF1E1 (IntAct/BioGRID) [PMID 25852190]; EEF2 (IntAct/BioGRID) [PMID 25852190]; EFCAB11 (BioGRID) [PMID 33961781]; EFS (IntAct/BioGRID) [PMID 25416956, 29892012, 31515488, 32296183]; EGFR (IntAct/BioGRID) [PMID 16273093, 22973453, 24658140, 25402006, 31980649]; ERBB2 (IntAct/BioGRID) [PMID 16273093, 22973453]; ERBB3 (BioGRID) [PMID 22973453]; ERBB4 (BioGRID) [PMID 22973453]; FAM217B (IntAct/BioGRID) [PMID 26186194, 28514442, 33961781]; FBXL22 (BioGRID) [PMID 33961781]; FBXO17 (BioGRID) [PMID 33961781]; FBXO7 (BioGRID) [PMID 27503909]; FCGR2A (HPRD) [PMID 8756631]; FCGR2B (HPRD) [PMID 8756631]; FKBP5 (IntAct/BioGRID) [PMID 32707033]; FLACC1 (IntAct/BioGRID) [PMID 32296183]; FLT3 (IntAct) [PMID 28086240]; FXR1 (IntAct/BioGRID) [PMID 32296183]; FXR2 (IntAct/BioGRID) [PMID 32296183]; GAB1 (IntAct/BioGRID) [PMID 24728074]; GAD1 (BioGRID) [PMID 33961781]; GAPDH (IntAct/BioGRID) [PMID 25852190]; GAR1 (IntAct/BioGRID) [PMID 31980649].
BLK interacts with GLRA2 (BioGRID) [PMID 26186194, 33961781]; GLYR1 (BioGRID) [PMID 26186194, 33961781]; GNG12 (IntAct/BioGRID) [PMID 25852190]; GNGT1 (BioGRID) [PMID 33961781]; GRB10 (IntAct/BioGRID) [PMID 32296183]; HEXIM1 (BioGRID) [PMID 29845934]; HMGCS1 (BioGRID) [PMID 19953087]; HNRNPC (IntAct/BioGRID) [PMID 31980649]; HNRNPCL1 (IntAct/BioGRID) [PMID 31980649]; HSF2BP (IntAct/BioGRID) [PMID 32296183]; HSP90AA1 (IntAct/BioGRID) [PMID 22939624, 31980649, 32707033]; HSP90AB1 (IntAct/BioGRID) [PMID 22939624, 31980649, 32707033]; HSP90AB3P (IntAct/BioGRID) [PMID 31980649]; HSP90B1 (IntAct/BioGRID) [PMID 25852190]; HSPA5 (IntAct/BioGRID) [PMID 31980649]; HSPA9 (IntAct/BioGRID) [PMID 31980649]; HSPB1 (IntAct/BioGRID) [PMID 31980649]; IKZF3 (IntAct/BioGRID) [PMID 32296183]; IRAK1 (IntAct/BioGRID) [PMID 32707033]; ISG15 (BioGRID) [PMID 33961781]; JAKMIP1 (IntAct/BioGRID) [PMID 32296183]; KCNE1 (BioGRID) [PMID 33961781]; KDELR3 (BioGRID) [PMID 33961781]; KIT (IntAct/BioGRID) [PMID 24728074]; LARP7 (BioGRID) [PMID 29845934].
BLK interacts with LAS1L (BioGRID) [PMID 36736316]; LCK (IntAct/BioGRID) [PMID 32707033]; LINC02694 (BioGRID) [PMID 33961781]; LRRTM4 (BioGRID) [PMID 33961781]; LRTM2 (BioGRID) [PMID 33961781]; LYN (IntAct/BioGRID) [PMID 32707033]; MAX (BIND) [PMID 12808131]; MBTD1 (BioGRID) [PMID 33961781]; MET (IntAct/BioGRID) [PMID 24728074]; MID2 (IntAct/BioGRID) [PMID 32296183]; MRPS31 (IntAct/BioGRID) [PMID 32707033]; MTRF1 (BioGRID) [PMID 33961781]; MYC (BIND) [PMID 12808131]; MYH9 (BioGRID) [PMID 33961781]; NCSTN (BioGRID) [PMID 33961781]; NFATC1 (BioGRID) [PMID 33961781]; OR5C1 (BioGRID) [PMID 33961781]; P4HB (IntAct/BioGRID) [PMID 31980649]; PARP1 (IntAct/BioGRID) [PMID 31980649]; PARP12 (BioGRID) [PMID 33961781]; PGAM5 (IntAct/BioGRID) [PMID 31980649]; PHB2 (IntAct/BioGRID) [PMID 25852190]; PICK1 (IntAct/BioGRID) [PMID 32296183]; PIGP (BioGRID) [PMID 33961781]; PIK3R1 (IntAct/BioGRID) [PMID 32296183].
BLK interacts with PIK3R3 (IntAct/BioGRID) [PMID 32296183]; PKM (IntAct) [PMID 24606918]; PLCG2 (BioGRID/HPRD) [PMID 8395016]; PXN (IntAct/BioGRID) [PMID 32296183]; RBM14 (IntAct/BioGRID) [PMID 32707033]; RNASE3 (IntAct/BioGRID) [PMID 28514442, 33961781]; RNF4 (BioGRID) [PMID 33961781]; RPL37A (BioGRID) [PMID 33961781]; RTN1 (BioGRID) [PMID 33961781]; SCGB1A1 (IntAct/BioGRID) [PMID 28514442]; SENP1 (IntAct/BioGRID) [PMID 28514442]; SH2D1B (IntAct/BioGRID) [PMID 32296183]; SKAP2 (BioGRID) [PMID 29568343]; SLA (IntAct/BioGRID) [PMID 32296183]; SLC2A13 (BioGRID) [PMID 33961781]; SLC30A4 (BioGRID) [PMID 26186194, 33961781]; SNRPD1 (IntAct/BioGRID) [PMID 25852190]; SOCS1 (BioGRID) [PMID 31101761]; SOCS3 (IntAct/BioGRID) [PMID 32296183]; SPATA22 (BioGRID) [PMID 33961781]; SSBP3 (IntAct/BioGRID) [PMID 32296183]; STAP2 (IntAct/BioGRID) [PMID 32296183]; STAT3 (IntAct/BioGRID) [PMID 25416956, 29892012, 31515488, 32296183]; SUGP2 (BioGRID) [PMID 33961781]; SYCP3 (IntAct/BioGRID) [PMID 28514442, 33961781].
BLK interacts with TAF1 (BIND) [PMID 12808131]; TAGAP (BioGRID) [PMID 33961781]; TDP2 (IntAct/BioGRID) [PMID 32296183]; TGM2 (BioGRID) [PMID 33961781]; TLR2 (BioGRID) [PMID 33961781]; TLR3 (BioGRID) [PMID 33961781]; TRAF3 (BioGRID) [PMID 32779804]; TRMT2A (BioGRID) [PMID 36736316]; TSR1 (BioGRID) [PMID 33961781]; TUBB (IntAct/BioGRID) [PMID 31980649]; TULP3 (BioGRID) [PMID 33187986]; UBE3A (BioGRID/HPRD) [PMID 10449731]; USP22 (BioGRID) [PMID 36736316]; USP25 (BioGRID) [PMID 33961781]; USP27X (BioGRID) [PMID 36736316]; VIM (IntAct/BioGRID) [PMID 31980649]; YBX3 (IntAct/BioGRID) [PMID 25852190]; YTHDF1 (BioGRID) [PMID 33961781]; ZBTB32 (IntAct/BioGRID) [PMID 32296183]; ZBTB42 (IntAct/BioGRID) [PMID 32296183]; ZBTB8A (IntAct/BioGRID) [PMID 32296183]; ZMAT1 (BioGRID) [PMID 32296183]; ZMYM6 (BioGRID) [PMID 33961781]; ZNF774 (IntAct/BioGRID) [PMID 32296183].